P6.aa
Caenorhabditis elegans, Alliance of Genome Resources curated wild-type expression

post-embryonic cell of pedigree P6.aa

Identifier: WBbt:0007257
Parent terms: is a post-embryonic cell

Genes expressed here (1):
- pag-3 (Zinc finger protein GFI1 homolog pag-3): (Nematoda Life Stage, immunohistochemistry) PMID:11923211
